histone deacetylase complex
Homo sapiens, Gene Ontology annotations

A protein complex that possesses histone deacetylase activity.

Identifier: GO:0000118
Synonyms: HDAC complex
Parent terms: is a nuclear protein-containing complex; is a catalytic complex; part of nucleoplasm
Child terms with annotated genes: Swr1 complex (15); NuRD complex (16); Set3 complex (2); Rpd3L-Expanded complex (2); Sin3-type complex (22)
Aspect: cellular component
Evidence codes: IBA biological aspect of ancestor; IDA direct assay; IEA electronic annotation; IPI physical interaction; ISS sequence or structural similarity; TAS traceable author statement

Genes annotated directly (31):
- DNTTIP1 (deoxynucleotidyltransferase terminal interacting protein 1): part of, IDA PMID:25653165; IPI PMID:32591534
- NCOR1 (nuclear receptor corepressor 1): part of, IDA PMID:18326024
- HDAC1 (histone deacetylase 1): part of, TAS PMID:12711221; IPI PMID:28046085; IPI PMID:32591534; IDA PMID:9651585; 1 more
- HDAC2 (histone deacetylase 2): part of, IPI PMID:28046085; IDA PMID:9651585
- HDAC6 (histone deacetylase 6): part of, IDA PMID:11948178; IEA
- HDAC3 (histone deacetylase 3): part of, TAS PMID:12711221; IDA PMID:18326024; IBA
- SAP30 (Sin3A associated protein 30): part of, IDA PMID:9651585; IBA
- HINT1 (histidine triad nucleotide binding protein 1): part of, IDA PMID:16835243
- MIER2 (MIER family member 2): part of, IPI PMID:28046085
- HDAC11 (histone deacetylase 11): part of, IDA PMID:11948178; IBA
- RBBP4 (RB binding protein 4, chromatin remodeling factor): part of, IDA PMID:9651585
- SAP18 (Sin3A associated protein 18): part of, TAS PMID:9150135
- HDAC8 (histone deacetylase 8): part of, TAS PMID:12711221; IBA
- HDAC5 (histone deacetylase 5): part of, TAS PMID:12711221; IBA
- HDAC4 (histone deacetylase 4): part of, IDA PMID:11804585; IBA
- MECOM (MDS1 and EVI1 complex locus): colocalizes with, IDA PMID:11568182
- HDAC10 (histone deacetylase 10): part of, IDA PMID:11861901; IEA
- TBL1XR1 (TBL1X/Y related 1): part of, IDA PMID:18326024; IBA
- SIN3A (SIN3 transcription regulator family member A): part of, IDA PMID:9651585
- TAF6L (TATA-box binding protein associated factor 6 like): part of, TAS PMID:9674425
- MIDEAS (mitotic deacetylase associated SANT domain protein): part of, IPI PMID:32591534; IBA
- RBBP7 (RB binding protein 7, chromatin remodeling factor): part of, IDA PMID:9651585
- MIER1 (MIER1 transcriptional regulator): part of, IPI PMID:28046085
- ZNF217 (zinc finger protein 217): part of, IDA PMID:18625718
- ZNF541 (zinc finger protein 541): part of, ISS; IBA; IEA
- HDAC9 (histone deacetylase 9): part of, TAS PMID:12711221; IBA
- TBL1X (transducin beta like 1 X-linked): part of, IDA PMID:18326024; IBA
- PHF21A (PHD finger protein 21A): part of, IDA PMID:15325272; IBA
- CBX5 (chromobox 5): part of, ISS; IEA
- MTA2 (metastasis associated 1 family member 2): part of, TAS PMID:10444591; IEA
- SAP30L (SAP30 like): part of, IDA PMID:18070604; IBA

Genes annotated directly: part of, IBA (13):
HDAC7 MBD1 MBD3L1 MBD3L2 MBD3L2B MBD3L3 MBD3L4 MBD3L5 RCOR1 RCOR2 RCOR3 TBL1Y TRERF1

Genes annotated directly: part of, IEA (4):
NRIP1, SATB2, MBD2, RERE

Further genes annotated to more specific terms (42):
ACTR6 ANP32E ARID4A ARID4B BRD8 BRMS1 BRMS1L CDK2AP1 CDK2AP2 CFDP1 CHD3 CHD4 CHD5 CSNK2A1 DMAP1 EP400 EP400P1 GATAD2A GATAD2B ING1 ING2 ING3 KAT5 KMT2E MBD3
MORF4L1 MTA1 MTA3 OGT PHF12 RUVBL1 RUVBL2 SAP130 SETD5 SIN3B SINHCAF SRCAP SUDS3 TET1 TRRAP VPS72 ZNHIT1
